GO term: positive regulation of TOR signaling
Species: Candidozyma auris
Database: Gene Ontology annotations
Description: Any process that activates or increases the frequency, rate or extent of TOR signaling.
Identifier: GO:0032008
Synonyms: positive regulation of target of rapamycin signaling pathway; positive regulation of target of rapamycin signalling pathway; positive regulation of TOR signaling pathway; positive regulation of TOR signalling pathway; up regulation of TOR signaling pathway; up-regulation of TOR signaling pathway
Parent terms: is a regulation of TOR signaling; is a positive regulation of intracellular signal transduction
Regulates: positively regulates TOR signaling
Child terms with annotated genes: positive regulation of TORC1 signaling (1); positive regulation of TORC2 signaling (1)
Aspect: biological process
Evidence codes: IEA electronic annotation

Genes annotated directly (2):
- B9J08_001245: acts upstream of or within, IEA
- B9J08_003344: acts upstream of or within, IEA

Further genes annotated to more specific terms (2):
B9J08_002088 B9J08_003986
